Organism: Homo sapiens
Source: Harmonizome dataset GO Cellular Component Annotations 2023
Set type: cellular component
Association: gene-cellular component associations from curated gene annotations
Measurement: association by literature curation

Genes (29):
- BRD4 (bromodomain containing 4)
- CHEK1 (checkpoint kinase 1)
- CHMP1A (charged multivesicular body protein 1A)
- DMC1 (DNA meiotic recombinase 1)
- IHO1 (interactor of HORMAD1 1)
- KIFAP3 (kinesin associated protein 3)
- LRPPRC (leucine rich pentatricopeptide repeat containing)
- NCAPD2 (non-SMC condensin I complex subunit D2)
- NCAPD3 (non-SMC condensin II complex subunit D3)
- NCAPG (non-SMC condensin I complex subunit G)
- NCAPG2 (non-SMC condensin II complex subunit G2)
- NCAPH (non-SMC condensin I complex subunit H)
- NCAPH2 (non-SMC condensin II complex subunit H2)
- NIFK (nucleolar protein interacting with the FHA domain of MKI67)
- NOL6 (nucleolar protein 6)
- P3H4 (prolyl 3-hydroxylase family member 4 (inactive))
- PSMC3IP (PSMC3 interacting protein)
- RAD50 (RAD50 double strand break repair protein)
- RAD51 (RAD51 recombinase)
- RCC1 (regulator of chromosome condensation 1)
- RGS12 (regulator of G protein signaling 12)
- RRS1 (regulator of ribosome synthesis 1)
- SHOC1 (shortage in chiasmata 1)
- SMC1A (structural maintenance of chromosomes 1A)
- SMC2 (structural maintenance of chromosomes 2)
- SMC4 (structural maintenance of chromosomes 4)
- SUV39H1 (SUV39H1 histone lysine methyltransferase)
- TTN (titin)
- TUBG1 (tubulin gamma 1)

Gene set: condensed nuclear chromosome
A highly compacted molecule of DNA and associated proteins resulting in a cytologically distinct structure that remains in the nucleus. (Gene Ontology, GO_0000794)
Link: http://amigo.geneontology.org/amigo/term/GO:0000794
